Organism: Homo sapiens
Source: DSigDB
Evidence: PubChem bioassay activity

Targets (64):
- ABL1 (ABL proto-oncogene 1, non-receptor tyrosine kinase)
- ALDH1A1 (aldehyde dehydrogenase 1 family member A1): Potency 1.5849 uM; Potency 8.9125 uM
- ALOX15 (arachidonate 15-lipoxygenase): Potency 3.9811 uM
- APOBEC3G (apolipoprotein B mRNA editing enzyme catalytic subunit 3G): Average IC50 1.03 uM
- BAZ2B (bromodomain adjacent to zinc finger domain 2B): Potency 0.7943 uM
- BCL2L1 (BCL2 like 1)
- BLM (BLM RecQ like helicase): Potency 3.5481 uM; Potency 12.5893 uM
- CASP6 (caspase 6): AC50_uM 0.0804 uM
- CBFB (core-binding factor subunit beta): Potency 0.4467 uM; Potency 0.631 uM; Potency 1.2589 uM
- CDK5 (cyclin dependent kinase 5): AC50_uM 23.217 uM
- CDK5R1 (cyclin dependent kinase 5 regulatory subunit 1): AC50_uM 23.217 uM
- CTDSP1 (CTD small phosphatase 1)
- DNMT1 (DNA methyltransferase 1)
- EHMT2 (euchromatic histone lysine methyltransferase 2): Potency 0.5623 uM
- EIF4G1 (eukaryotic translation initiation factor 4 gamma 1)
- EIF4H (eukaryotic translation initiation factor 4H)
- EYA2 (EYA transcriptional coactivator and phosphatase 2): Potency 8.4936 uM
- FEN1 (flap structure-specific endonuclease 1): Potency 23.9341 uM
- GAA (alpha glucosidase): Potency 14.1254 uM
- GAPDH (glyceraldehyde-3-phosphate dehydrogenase): Potency 36.5881 uM
- GFER (growth factor, augmenter of liver regeneration)
- GLS (glutaminase): Potency 1.5849 uM
- GNAI1 (G protein subunit alpha i1)
- GRK2 (G protein-coupled receptor kinase 2)
- GSK3A (glycogen synthase kinase 3 alpha): AC50_uM 21.07 uM
- GSTO1 (glutathione S-transferase omega 1)
- HPGD (15-hydroxyprostaglandin dehydrogenase): Potency 5.0119 uM
- L3MBTL1 (L3MBTL histone methyl-lysine binding protein 1): Potency 0.5623 uM
- MAPT (microtubule associated protein tau): Potency 2.8184 uM; Potency 3.1623 uM; Potency 7.0795 uM; Potency 11.2202 uM
- MBD2 (methyl-CpG binding domain protein 2)
- MCL1 (MCL1 apoptosis regulator, BCL2 family member): Absolute IC50 0.92 uM; IC50 54.0 uM
- NSD2 (nuclear receptor binding SET domain protein 2): AC50_uM 0.532 uM
- PABPC1 (poly(A) binding protein cytoplasmic 1)
- PAFAH1B2 (platelet activating factor acetylhydrolase 1b catalytic subunit 2)
- PAFAH1B3 (platelet activating factor acetylhydrolase 1b catalytic subunit 3)
- PAFAH2 (platelet activating factor acetylhydrolase 2)
- PLA2G7 (phospholipase A2 group VII)
- PLCG1 (phospholipase C gamma 1)
- PLK1 (polo like kinase 1): Potency 8.4368 uM
- POLB (DNA polymerase beta): Potency 0.1585 uM
- POLH (DNA polymerase eta): Potency 19.0115 uM
- POLI (DNA polymerase iota): Potency 26.6795 uM
- POLK (DNA polymerase kappa): Potency 0.7943 uM; Potency 0.8913 uM; Potency 23.7781 uM
- PPP1CA (protein phosphatase 1 catalytic subunit alpha)
- PREPL (prolyl endopeptidase like)
- PRMT1 (protein arginine methyltransferase 1)
- PSIP1 (PC4 and SRSF1 interacting protein 1)
- PTPN5 (protein tyrosine phosphatase non-receptor type 5)
- RGS12 (regulator of G protein signaling 12)
- RIN1 (Ras and Rab interactor 1)
- RNASEH1 (ribonuclease H1)
- RUNX1 (RUNX family transcription factor 1): Potency 0.4467 uM; Potency 0.631 uM; Potency 1.2589 uM
- SENP8 (SUMO peptidase family member, NEDD8 specific)
- SUMO1 (small ubiquitin like modifier 1)
- TDP1 (tyrosyl-DNA phosphodiesterase 1): Potency 20.5962 uM
- TDP2 (tyrosyl-DNA phosphodiesterase 2)
- TNNC1 (troponin C1, slow skeletal and cardiac type): IC50 3.615 uM
- TNNI3 (troponin I3, cardiac type): IC50 3.615 uM
- TNNT2 (troponin T2, cardiac type): IC50 3.615 uM
- TRA (T cell receptor alpha locus): IC50 4.388 uM
- UHRF1 (ubiquitin like with PHD and ring finger domains 1)
- VCP (valosin containing protein)
- VDR (vitamin D receptor): Potency 19.9526 uM
- WRN (WRN RecQ like helicase): Potency 3.9811 uM

Compound: purpurogallin
